Organism: Homo sapiens
Source: Harmonizome dataset GeneRIF Biological Term Annotations
Set type: biological term
Association: gene-biological term associations from literature-supported statements describing functions of genes
Measurement: association by literature curation

Genes (15):
SMPD1, HSP90B1, PRKCE, PSEN1, MAPT, MSI1, TARDBP, APOE, PRKCB, NPC1, PRKCA, PRDX6, NPC2, STH, HSPA5

Gene list: pick
